superior parietal lobule, right, inferior bank of gyrus
Homo sapiens, Harmonizome dataset Allen Brain Atlas Adult Human Brain Tissue Gene Expression Profiles

Set type: tissue
Association: gene-tissue associations by differential expression of gene across tissues
Measurement: gene expression by microarray

High expression (427):
TRMT2B, AARS1, NKPD1, SRP68, ATG9A, NELFB, SCYL1, TRAP1, AMDHD2, MFGE8, SERINC3, PPIAL4A, MARS1, TARS2, BTBD6, OR51A7, DDX23, COX18, PGAM1, IL17RC, CDK5RAP1, PGAM1P8, MCOLN1, ZNF358, COG8,
LCE5A, ATG7, PEBP1, KCNK6, ACP2, DTX4, GK3, NDUFA9, CUL1, OR7G2, NOS2, PSAP, GPN2, DDX42, STK16, PITRM1, PROSER3, RNF214, PPP5C, MIR600HG, PELI3, FGF6, NRBF2, LOC131055, TOX4,
RPUSD1, FOXRED1, SHROOM2, CLPTM1, FAM86DP, CDIP1, ATP6V0C, UBL7, AMHR2, TUBGCP2, MED8, PSMC6, KATNB1, CHST10, CACNG7, TCF25, UBL4A, CMTR1, ATP6V0A1, ASPDH, USP20, PICK1, PGD, ATP5F1A, MED27,
EIF4G1, JAG2, GNB1, USF1, NIT1, EXOC8, SGTA, NDUFB5, TMEM250, NOMO2, ARFIP2, MAD1L1, TMEM203, RRP12, CRHR2, MTCP1, ZFAND2A, NCKIPSD, ARFGAP1, TRAPPC12, PSMD2, CRSP8P, CHMP6, GMPR2, PRNP,
PARK7, SPIB, SNX17, LOC126170, RNF167, RABGAP1, RNF121, FAM168B, KCNA2, CLCN4, SKIDA1, LOC729313, TACC1, SPG7, PPME1, RRAGA, RAD51C, RHBDL1, SPIN1, PPM1G, SARS1, CAMTA2, TMEM38A, TACO1, ADAT1,
MARCHF6, PRKAR1B, DCTN5, G6PD, PNLDC1, NDUFS2, UQCRC1, WDR45, CFAP418, FZR1, HAS1, ANKRD46, GSDME, PSMC1P4, TGFBRAP1, GSTO1, AP1M1, POLR2K, DNAJC7, RANGAP1, TUBAP2, TMEM169, SEC24C, CARS1, PI4KAP2,
IRAG1-AS1, ADCK2, PRSS16, DBNL, RTN2, MSX1, SPDEF, ADD1, PDAP1, LYZL6, LINC00294, PPIAP31, ITPK1, ZSCAN29, DNM1, PEX16, TECPR1, PINK1, POTEKP, P2RX6P, UMODL1-AS1, ERI2, SIRPB1, GPR21, FAM89B,
BRD9, MIEF2, PLCXD1, PPIA, SUCLG1, NSDHL, TMEM223, DCTN1, ODAM, PPP1CA, ADSL, ATG13, SPATA2, OTUB1, B3GNT9, MBD3, VPS16, KCNS1, WDR24, MRTO4, KCNH4, CYP1A1, MAST4, FKBP8, CDK10,
SPIRE1, SPRYD3, SAP30L, LRRC23, PREPL, SCAMP3, HERC6, DHX30, ERI3, CENPBD2P, RNF123, CSPG4P2Y, ANXA6, TBCD, PPP1CB, SV2A, PFKL, FETUB, ABCF2, CEBPA-DT, MATN1, MKKS, AP2M1, BCL7B, SULT4A1,
LINC02694, NDUFAF5, FFAR2, CSRNP2, DBH, SLC27A4, TYRO3, EEF1A2, SMYD5, KIF1A, PNPLA6, SLC39A14, ACAT1, LBX1, RAB6B, BRD3, PIP5K1C, FLJ16124, PGK1, NIPA2, MAGI3, PCMT1, OGFR, NCALD, NOL9,
CIZ1, ABHD17AP4, KLHL31, KIF3C, MED31, KYAT1, TRIP13, PNKD, LOC729680, TMEM184B, TIMM10B, SMUG1, ZMYND8, RPSAP52, TWF2, ZBTB7A, FES, KRT83, FSCN1, PLEKHM2, CCL3L1, TFAP2C, FKBPL, PRTN3, FECH,
MCM4, GTF2H4, PUF60, SLC25A5P1, MED21, SLC25A52, ANAPC7, SUN2, NPVF, FIBP, ERH, CFAP263, GMPPB, OCEL1, TMEM183A, RNF157, ATP5MJ, SLC30A4, CLASP2, MRPS30, SLC29A1, GPR20, PNMA1, FUT8-AS1, COMMD9,
PPFIA3, HSFX1, LYSMD4, TCOF1, ST3GAL3, DAPK3, OASL, ANAPC5, SCN1B, PEX5, GTPBP6, C12orf43, HAGHL, DPP8, BIN3, MGC16025, CLCN7, NDUFV1, AP1M2, CSTPP1, YARS1, SORL1, BRF2, BSG, RC3H2,
EMILIN3, SCN2B, ARL6IP5, ZNF575, ARMC5, MCF2L2, MED9, PRELID1P1, MAPK10, XKRX, CHTF8, MRPL4, C1QTNF4, VARS1, OTUD5, SCN10A, TRIM44, FGL1, ARMS2, RCOR2, TMEM8B, KCNS2, KRTDAP, DMAP1, PCCB,
PPIAL4G, ATP1A4, RTL6, TASP1, TAF15, YPEL5, ITPA, SACK1D, CENPBD1P, SLC22A14, DIP2C, TPMT, UROD, PRKN, ZNF557, STXBP1, FLOT1, ENTPD6, TCL1A, TMEM14B, NUP214, MGLL, PSMD7, LOC388955, MON1A,
FAHD2B, NECAB3, PREP, PPP1R16B, GOSR2, RMND5B, ARL2BP, DHRS11, PSME3IP1, NDUFS5, PRDM13, KLC2, EVL, PNMA6A, RAB5C, ADAM21, ATP2B3, MRPS23, TM9SF4, RNF26, RUNDC3A, COX15, THOP1, SCG5, RUNDC1,
KCNJ9, OSTF1, STARD10, KRT5, SPATS2, C19orf47, CHPF, MLST8, EIF1AD, CLN6, GLRB, CCM2, TAF9, FBXL17, FAM217B, CBLN4, MYLIP, PRMT5, IKBKG, LOC284441, DPYSL2, SLC17A9, BCAS3, SLC28A1, FBXO45,
GPATCH3, PRPF40B

Low expression (877):
UFSP2, CCDC82, BRIX1, MSH3, SOS2, TAF7, DPH5, SBDS, FBXO15, SRP72, VPS4B, ORC3, SEC24B, VPS13C, ZDHHC6, ART5, HNRNPA1P33, HNRNPA1P35, ZNF84, DOP1A, ZNF14, TXLNA, IL26, DHX9, STXBP4,
LSM8, LYAR, ALDH3A2, SYF2, COPB1, CAPN7, RBM25, TIMCC, NUP205, RP9P, UEVLD, UBR2, SCP2, CFDP1, LRP6, CALU, IRX5, PRPF39, PAK1IP1, KRABD4, SP140L, IFT74, TIPIN, F11R, ZNF467,
ING2, ZNF221, ZNF616, PPT1, FABP4, PPIB, ZNF107, ZCCHC7, ESF1, EIF2S3, TSSK3, PHF5A, TXNDC12, CCDC66, C12orf75, CHD1, NOP58, BCL2A1, NOL8, EME2, FMO5, AKR1C4, GOLGA4, HAND2, ARB2A,
PPP1R8, FAM9B, CRNKL1, CEP162, CHD9, TBK1, TPR, LILRB1, FSAF1, HAUS3, LILRB3, LARP7, CAPS, ZNF846, FABP1, CCDC18, ACBD3, AURKC, EIF3H, CLCC1, SINHCAF, SRSF3, SMIM10, EGF, SNORD14E,
ENTPD5, SIGLEC7, RWDD4, TRIM24, ASCC3, HNF1A, TMA16, ANGPT1, NIPBL, PIK3R5, LOC729887, TCEAL9, ARID4A, MRPS9, EML4, MAGEA12, EDEM3, CEP290, TNFRSF10C, ASCC2, IL4I1, CCL14, LOC728100, S100A8, DLX3,
RAP2C, SLC24A5, THAP5, CHST9, DCANP1, STRA13, VASP, DTD2, JHY, ETFDH, CT45A6, HLTF, LINC01588, ZMAT1, PYGO2, MARCO, RNF207, COL8A1, CCAR1, TMSB15A, H2AC21, NUCKS1, RSF1, LOC100133211, GPX8,
ZNF784, SRGAP2C, TMEM272, CNPY1, ITM2B, KGD4, ZNF594, CIRBP-AS1, BAGE, GTF2IRD2P1, H3C3, PDLIM3, RUFY3, CRACR2A, MDM4, ZP1, NUCB2, HPS3, ELP3, NFE2, TEAD1, HAUS1, PCNX4, VEPH1, OR52E8,
HEATR5A, TOGARAM2, CRIPTO, CCDC112, OSTCP1, WDR5B, ZNF788P, CD2AP, PRPF40A, ZNF738, ECM2, KCTD10, RBM6, CNOT4, CLEC9A, DNAJB11, ZNF257, LINC00632, ZNF155, ARHGAP27P1, TRA2A, TEX9, ZNF112, ATG12, CRCT1,
STX17-AS1, JAML, SVIL, TFDP1, EXOC1, SLAMF7, ITGB3, NSUN7, RPL27A, CEBPZ, SLC30A6, DCD, LGR4, FXN, PRPF38B, MTMR11, IL1R1, TTC24, AK9, ROCK1, BEND7, ZNF268, NAA25, CNNM2, SREK1,
LOC392196, ANP32E, PDCD4-AS1, INTS4, FKBP14, NAMPT, SOD2, PPBP, CACHD1, ZNF577, RAD21, CNTLN, TCF7L1, ZNF510, FMO3, LOC389765, NSUN5, PCP2, ERAP1, PYGL, WFDC3, ZNF271P, SCUBE2, TOP1P1, CCDC196,
NID2, UBA52, RSPH4A, ANXA2R, APOBEC3F, DUS4L, NPHP3, BPTF, UVSSA, RAB20, PRIMPOL, ALG8, GHR, CGB1, TPT1, KIAA1549, ZNF556, ZNF840P, CD99P1, LOC100131294, CFAP300, LINC03042, CNTRL, DCAF17, DYTN,
CCDC77, CSRP2, HEXA-AS1, HNMT, C22orf31, CD69, FLJ33534, WDR49, OTP, CLCA1, ZNF81, SPANXA2-OT1, RIBC1, WDR44, ROPN1B, RPS19, GOLGA8EP, PI15, FAM218A, NINL, HKDC1, USP17L8, BIRC2, SMARCAD1, CFAP126,
NXN, DNAH12, CEP57L1, SMC3, TIGD4, EGFL8, UTP15, ANO9, IRF2, C9orf43, HEY2, NIBAN1, HDAC2, SRSF10, DDR2, EIF4EBP1, TAF2, LRRC70, HCG18, LOC730183, PTGER4, PADI6, H2AC17, MYF6, SNX2,
TREX2, ZNF880, TFPI2, CT45A1, ECHDC2, SMG6, ZXDA, ARHGAP18, ACACB, C2CD4B, NUB1, SAMD9L, MYL6, RPLP2, RWDD3, HES1, ZNF345, TGIF2, GBP1, WWTR1, NALF2, DDX59, FRMD3, CCDC8, ZFC3H1,
MTND4P12, NOTCH3, ATXN3L, ANGPT2, MED26, EIF3M, PRRG2, TIGD7, CCDC40, AFDN, MAML2, DCLRE1C, SMC5, CCNK, UTP11, BCLAF3, SPRYD4, RPL34, SPDL1, RB1, POLA1, OSMR, AGAP2-AS1, NUFIP2, MAGEA5P,
GDF15, ARHGAP12, TAF1, SMARCA1, ANP32CP, ARGLU1, LINC00471, WDR89, MTM1, SGO2, DMGDH, MPHOSPH10, APOL3, USP38, LSM7, ATF2, ZNF43, SPEM2, SAMD9, SEL1L2, THRAP3, CIRSR, RBL1, RAB13, KTN1,
TPT1-AS1, ZNF708, SOX7, SLC35F5, ITGB1BP2, PPM1N, RBL2, HTATSF1, SNX4, PHC1, ZNF683, COL14A1, OCLN, EIF5B, ALG2, SLC8B1, CLEC17A, ARHGEF17, MAGEC2, CYP7A1, MMP21, CARD6, TRAPPC3L, LINC01120, LLPH,
ZNF197, KLHL1, BAG2, CCDC50, ACO1, LOC642929, TCN1, LOC401913, ODAPH, LTV1, UQCC1, RAP1B, ZNF761, LOC100134173, LIM2, ZFP37, CASP4, BCL2L15, IL1B, M6PR, INSYN2A, ARHGAP31, MAPK6, PPIG, SLC22A5,
PGAM1P5, LPP, GRAP, GXYLT1, ZNF45, SAXO6, ZNF83, NAALADL1, KIDINS220, CTTNBP2NL, CENPU, NAP1L6P, FAM221A, TRIP11, CFAP53, BTNL8, AVIL, PCMTD2, CD44, CP, ICE2, ZNF440, C10orf62, NUP62CL, CATSPERG,
ARHGEF35, POPDC2, RAI14, PPP4R3A, PLGLB2, MTREX, LOC644450, DNAI1, ZCCHC9, TMCC1, RSU1, PHF3, GPR75, ALMS1, LOC100129034, RBM12B, CEP97, TG, S100A9, ASAH1, RSRP1, ZNF19, TNNI2, SEC31A, SPINT1,
LOC100287525, SEC61A1, HEBP2, CASP1, PPP6R3, PLA1A, SLMAP, SUMO1, RIPK1, ZFX, LOC390705, MEGF11, RABGGTB, LINC00937, CFAP298, LINC01126, DCAF8L1, PSIP1, LRCH2, TOMM20L, ODR4, LOC284926, LAPTM4A, MAK16, CES3,
A2ML1, RHOD, DNAH10, FGFBP2, BATF, EN1, HMGB1P16, PLEKHA3, FOLR1, RABL3, RALGPS2, GORAB, BCL10, LEF1-AS1, ZNF300, CDKN1A, SCYL2, HNRNPL, SP100, ZNF280B, DENND2C, TTLL10, ARL17A, CLCF1, C8orf58,
PRKRIP1, ZNF208, LINC00926, SLC51B, NPY4R, NIBAN2, ZNF224, HMGB3P27, LMO7DN, SELE, ZNF638, H2AC20, CNGA3, BTBD17, WFIKKN2, ABHD1, SOCS3, GPR179, TFPI, ELK4, PPP1R1C, ZNF443, FANCM, LOC643441, IQGAP2,
ZNF28, IGF2BP2, MTIF3, ZNF334, ASMT, C2orf66, CROCCP3, S100Z, SP140, CCDC85C, PRKX, ANKAR, DRICH1, NAPRT, EVC, CLK1, TDRD12, FOXA3, E2F5, PIGA, COL1A1, C3orf22, RAVER2, COMMD6, ZFP2,
SRSF5, TSPAN18, DERL1, C1orf210, CA12, IQCK, DYNLRB2, PRIM2, ZNF486, ZNF300P1, HERC3, ZNF600, ZNF287, VRTN, C1QTNF3, ZNF182, LOC442517, ZNF449, UFL1, H2AC7, ZBTB2, CXCL1, KMT2C, GOLGA8IP, LOC642852,
NDST4, TRIM38, USP37, MKS1, DIPK1A, PMCH, MRE11, BIRC6, CCDC122, STX2, GBP6, UBAP1L, SLC1A7, DNTTIP2, ATXN3, RNF222, CALR, PTF1A, EDEM2, MYO6, TRIM72, ABHD15, ZNF280D, RBMY1A1, PRELID3B,
TRABD2B, ANGPTL7, ECD, SNRPD2P1, UFM1, ZHX2, CBX1, RAB8A, MACROD2, ZNF138, LOC401131, MTF1, MEIG1, TRIM67, IRF6, NKAPL, DNAH9, VSTM5, FBXW10, BRD2, METTL15, TGM7, BTN2A1, ATP10D, DDX43,
SH2D4A, CTBP2P4, LOC728470, CCDC121, NEK1, SPRR4, KLF3, APLNR, TENM1, PEX10, PDE5A, THOC2, ZC3H13, ALDH18A1, ZNF518B, FGA, PGCKA1, SETDB2, TBC1D22A-AS1, REV3L, COX4I2, RCOR1, SMIM11, SLTM, ZNF92,
PDPR, PDGFB, ARFIP1, OTULINL, LOC554207, TNRC6A, COX20, RAB8B, ELK3, PCDHGA1, LINC00312, SMCP, BTG1, CATSPERT, INKA1, VAX2, KANSL1L, ZFP90, NAGA, ATP5F1EP2, ZNF502, PHF10, SS18, CSN1S1, WSCD1,
RPGR, CASS4, ZNF532, GLIPR1L2, MCMDC2, NUP88, TCF19, FCGR3B, PLEKHH2, ZNF160, NUCLEOLIN, KASH5, POLI, H2BC5, TMEM100, FNDC3A, ZNF799, PGAP1, SPC25, PGGT1B, OSBPL11, SHQ1, SPATA31G1, FAM228B, ERI1,
PPP1R14B, LOC649330, SLC22A11, FLNB, LOC389831, LOC439933, CENPC, TMED7, TAF4, AGBL3, MAP3K2, CCPG1, TTC7A, ERC1, CIPC, RIT1, FLJ37201, MANF, AGBL2, RBM8A, ABCA17P, USP29, NLRP2, B3GNT5, CLPX,
TARP, ZNF326, IFI16, TOR1AIP2, NHSL2, CGB5, ST20, CRACR2B, LINC01249, DST, GPC3, WHAMM, ZNF714, KCTD18, JUND, NCBP1, ZNF528, FOS, LOC730110, NOD2, U2SURP, SPATS1, LRRN2, TCEA3, CD163,
ZNF678, GPR19, XPOT, FZD6, DHX29, SPINK8, ABCC11, BEND3, SLC22A7, NSUN3, TRIB1, ETAA1, MRGPRG-AS1, WTIP, CRTAM, ETFRF1, CDKN2AIP, CFAP97, EHD4, PSMG4, CSNK1A1, GJB7, ADAM28, NUDT12, PLIN4,
TDRD5, CAVIN3, KLHL5, ERBB2, SSB, FABP5, TSPAN2, JPX, ARHGAP15, NUPR1, TAF9B, NOX5, UBE2A, HLCS, WFDC21P, ZBTB37, RGS9, EEA1, RIMKLB, TMTC3, MATN2, STAG2, GABPB1, RBM3, TLR3,
KRT19, KHDC3L, CCDC170, KLHL34, ZNF492, CTF1, ACR, HFM1, CARD16, FNBP1L, CD46, NBPF7P, TAS2R20, CDK11B, MMGT1, HMGCS2, CABP7, ELP4, OVCH1, LYG1, CCIN, IFT20, REM2, AOC3, NRG4,
GEMIN5, KLF7
